Organism: Homo sapiens
Source: Harmonizome dataset InterPro Predicted Protein Domain Annotations
Set type: protein domain
Association: protein-protein domain associations by sequence similarity to domain signatures
Measurement: association by computational motif search

Genes (19):
NAALAD2 RNF149 FOLH1 RNF128 RNF130 SPPL2C TFR2 RNF167 RNF133 RNF148 RNF150 ZNRF4 NAALADL1 TFRC SPPL2A EDEM3 RNF13 SPPL2B PRADC1

Gene set: Protease-associated domain, PA
Link: https://www.ebi.ac.uk/interpro/entry/IPR003137
